# altered visual phototransduction pathway

Organism: Rattus norvegicus
Source: Rat Genome Database Pathway Ontology annotations
Evidence codes: ISO sequence orthology

Alterations in the visual phototransduction signaling have been linked to a number conditions such as retinits pigmentosa (RP), Bardet-Biedl syndrome (BBS), macular degeneration and others. More than 200 point mutations in rhodopsin account for ~25% of the autosomal dominant type of RP.

Genes annotated directly (8):
- Cnga1 (cyclic nucleotide gated channel subunit alpha 1): ISO PMID:20212494
- Pde6g (phosphodiesterase 6G): ISO PMID:20212494
- Pde6a (phosphodiesterase 6A): ISO PMID:20212494
- Rho (rhodopsin): ISO PMID:20212494
- Pde6b (phosphodiesterase 6B): ISO PMID:20212494
- Sag (S-antigen visual arrestin): ISO PMID:20212494
- Cngb1 (cyclic nucleotide gated channel subunit beta 1): ISO PMID:20212494
- Guca1b (guanylate cyclase activator 1B): ISO PMID:20212494

Identifier: PW:0001495
Parent terms: is a visual phototransduction pathway; is a altered photosignal transduction pathway; is a altered vitamin A and metabolites signaling pathway
